GO term: negative regulation of fibrinolysis
Species: Xenopus tropicalis
Database: Gene Ontology annotations
Description: Any process that stops, prevents, or reduces the frequency, rate or extent of fibrinolysis, an ongoing process that solubilizes fibrin, resulting in the removal of small blood clots.
Identifier: GO:0051918
Synonyms: down regulation of fibrinolysis; down-regulation of fibrinolysis; downregulation of fibrinolysis
Parent terms: is a positive regulation of blood coagulation; is a positive regulation of response to external stimulus; is a negative regulation of biological process; is a regulation of fibrinolysis
Regulates: negatively regulates fibrinolysis
Aspect: biological process
Evidence codes: IEA electronic annotation

Genes annotated directly (1):
- serpinf2 (serpin peptidase inhibitor, clade F (alpha-2 antiplasmin, pigment epithelium derived factor), member 2): acts upstream of or within, IEA
